# Elevated urinary vanillylmandelic acid

Organism: Homo sapiens
Source: Human Phenotype Ontology gene annotations

An increased concentration of vanillylmandelic acid in the urine.

Genes with this phenotype in their diseases (8):
- HACE1 (HECT domain and ankyrin repeat containing E3 ubiquitin protein ligase 1): Neuroblastoma (ORPHA:635, occasional)
- RET (ret proto-oncogene): multiple endocrine neoplasia type 2A (OMIM:171400, 28/48)
- KIF1B (kinesin family member 1B): neuroblastoma, susceptibility to, 1 (OMIM:256700)
- MYCN (MYCN proto-oncogene, bHLH transcription factor): Neuroblastoma (ORPHA:635, occasional)
- ALK (ALK receptor tyrosine kinase): Neuroblastoma (ORPHA:635, occasional)
- LIN28B (lin-28 RNA binding posttranscriptional regulator B): Neuroblastoma (ORPHA:635, occasional)
- LMO1 (LIM domain only 1): Neuroblastoma (ORPHA:635, occasional)
- PHOX2B (paired like homeobox 2B): Neuroblastoma (ORPHA:635, occasional)

Identifier: HP:0011978
Parent terms: is a Elevated urinary carboxylic acid
